glucosyltransferase activity
Xenopus tropicalis, Gene Ontology annotations

Catalysis of the transfer of a glucosyl group to an acceptor molecule, typically another carbohydrate or a lipid.

Identifier: GO:0046527
Parent terms: is a hexosyltransferase activity
Child terms with annotated genes: dolichyl-phosphate-glucose-glycolipid alpha-glucosyltransferase activity (3); procollagen glucosyltransferase activity (1); alpha-1,4-glucan glucosyltransferase (NDP-glucose donor) activity (2); UDP-glucosyltransferase activity (10)
Aspect: molecular function
Evidence codes: IBA biological aspect of ancestor

Genes annotated directly (2):
- poglut2 (protein O-glucosyltransferase 2): enables, IBA
- poglut3 (protein O-glucosyltransferase 3): enables, IBA

Further genes annotated to more specific terms (14):
gys2, gyg2, alg10, gyg1, poglut1, gys1, ugcg, uggt2, alg5, uggt1, vax2, alg6, alg8, plod3
